Regulator (lncRNA or gene): LINC01128 (long independently transcribed non-coding RNA 1128)
Species: Homo sapiens
Database: LncTarD

Positively regulated targets (1):
- SFN (stratifin): Cervical cancer, transcriptional regulation, cell proliferation(+);cell migration(+);cell invasion(+);cancer progression(+);apoptosis process(-); PMID 31779593
